Exhausted T(Tex) cell, Colorectum, Colorectal Cancer
Homo sapiens, CellMarker 2.0

Cell Ontology: CL:0011025
Papers: Integrating single-cell datasets with ambiguous batch information by incorporating molecular network features. Briefings in bioinformatics 2021 (PMID 34553223) | Single-cell and spatially resolved analysis uncovers cell heterogeneity of breast cancer. Journal of hematology & oncology 2022 (PMID 35241110)
Tissue: Colorectum
Condition: Colorectal Cancer

Marker genes (6):
- CTLA4 (cytotoxic T-lymphocyte associated protein 4): experiment (PMID 34553223, 35241110)
- HAVCR2 (hepatitis A virus cellular receptor 2): experiment (PMID 34553223, 35241110)
- LAG3 (lymphocyte activating 3): experiment (PMID 35241110)
- LAYN (layilin): experiment (PMID 35241110)
- PDCD1 (programmed cell death 1): experiment (PMID 34553223, 35241110)
- TIGIT (T cell immunoreceptor with Ig and ITIM domains): experiment (PMID 35241110)
